PD041364
Homo sapiens, Probes & Drugs

Targets (4):
- DRD1 (dopamine receptor D1): biochemical pActivity 5.44
- DRD2 (dopamine receptor D2): biochemical pActivity 5.54
- DRD3 (dopamine receptor D3): biochemical pActivity 6.46; cellular pActivity 7.41
- DRD4 (dopamine receptor D4): biochemical pActivity 7.1
